Organism: Homo sapiens
Source: GTRD 20.06 (part 5 of 6)
Method: at least one ChIP-seq meta-cluster of the factor in the promoter, -1000 to +100 bp from the transcription start site

Bound genes, continued:
MIR760, MIR765, MIR7702, MIR7843, MIR7851, MIR7852, MIR7976, MIR8058, MIR8059, MIR8064, MIR8066, MIR8067, MIR8077, MIR8078, MIR8083, MIR885, MIR9-1HG, MIR9-3HG, MIR933, MIR99AHG, MIRLET7I, MIS12, MIS18BP1, MISO1, MISP,
MISP3, MITD1, MIX23, MIXL1, MKKS, MKLN1, MKLN1-AS, MKNK2, MKRN1, MKS1, MLC1, MLEC, MLF2, MLLT1, MLLT10, MLLT11, MLLT6, MLPH, MLST8, MLXIP, MLXIPL, MLYCD, MMAB, MMACHC, MMADHC,
MMEL1, MMP11, MMP15, MMP17, MMP23A, MMP24OS, MMP25, MMP26, MMRN1, MMRN2, MMS19, MMS22L, MMUT, MNAT1, MND1, MNS1, MNT, MNX1, MOAP1, MOB1A, MOB1B, MOB2, MOB3A, MOB3B, MOB4,
MOBP, MOCOS, MOCS3, MOG, MOGAT3, MOGS, MOK, MON1A, MON1B, MON2, MORC2-AS1, MORC3, MORC4, MORF4L1, MORF4L2, MORN1, MORN2, MORN3, MOSPD1, MOSPD3, MOV10, MOV10L1, MPC1L, MPC2, MPDU1,
MPDU1-AS1, MPDZ, MPG, MPHOSPH6, MPHOSPH8, MPHOSPH9, MPI, MPIG6B, MPLKIP, MPND, MPO, MPP2, MPP3, MPPE1, MPPED2, MPRIP, MPST, MPV17, MPZL1, MPZL2, MPZL3, MRC2, MRE11, MREG, MRFAP1,
MRFAP1L1, MRFAP1L2, MRGPRF, MRGPRF-AS1, MRGPRG-AS1, MRGPRX10P, MRM2, MRM3, MRNIP, MRNIP-DT, MRO, MROCKI, MROH1, MROH5, MROH6, MROH7, MRPL10, MRPL11, MRPL12, MRPL13, MRPL15, MRPL16, MRPL17, MRPL2, MRPL20,
MRPL21, MRPL22, MRPL24, MRPL27, MRPL28, MRPL2P1, MRPL3, MRPL30, MRPL32, MRPL33, MRPL34, MRPL35, MRPL36, MRPL37, MRPL38, MRPL39, MRPL40, MRPL41, MRPL42, MRPL43, MRPL44, MRPL45, MRPL46, MRPL48, MRPL49,
MRPL51, MRPL52, MRPL53, MRPL54, MRPL55, MRPL58, MRPL9, MRPS10, MRPS10P2, MRPS11, MRPS14, MRPS15, MRPS16, MRPS17, MRPS18B, MRPS18C, MRPS21, MRPS22, MRPS23, MRPS24, MRPS25, MRPS27, MRPS30, MRPS30-DT, MRPS31,
MRPS31P5, MRPS33, MRPS34, MRPS35, MRPS5, MRPS5P4, MRPS6, MRPS7, MRPS9-AS1, MRRF, MRTFA, MRTFB, MRTO4, MS4A1, MS4A14, MS4A15, MS4A4A, MS4A5, MS4A6A, MS4A7, MSANTD1, MSANTD4, MSC-AS1, MSGN1, MSH2,
MSH2-OT1, MSH3, MSH5, MSH5-SAPCD1, MSH6, MSI2, MSL2, MSL3, MSLN, MSMO1, MSMP, MSR1, MSRB1, MSRB2, MST1, MST1R, MSTO1, MSX1, MT1E, MT1F, MT1G, MT1P3, MT1X, MT2A, MT3,
MTA1, MTA2, MTA3, MTAP, MTBP, MTCH1, MTCH2, MTCL1, MTCL2, MTCO1P20, MTCO1P55, MTCO2P20, MTCO2P9, MTCO3P12, MTCO3P40, MTCYBP6, MTDH, MTERF1, MTERF2, MTERF4, MTF2, MTFP1, MTFR1L, MTFR2, MTG1,
MTG2, MTHFD1, MTHFD1L, MTHFD2, MTHFD2L, MTHFD2P7, MTHFR, MTHFSD, MTIF2, MTIF3, MTM1, MTMR1, MTMR10, MTMR12, MTMR14, MTMR3, MTMR4, MTMR9, MTMR9LP, MTO1, MTOR, MTOR-AS1, MTPAP, MTPN, MTR,
MTRES1, MTRFR, MTRR, MTSS1, MTSS2, MTTP, MTURN, MTUS1, MTUS2, MUC1, MUC13, MUC20, MUC4, MUC5B, MUC6, MUCL1, MUCL3, MUL1, MUTYH, MVB12A, MVB12B, MVD, MVK, MVP, MX1,
MX2, MXD3, MXI1, MXRA7, MYADM, MYB, MYBBP1A, MYBL1, MYBL2, MYBPC2, MYBPC3, MYBPH, MYBPHL, MYC, MYCBP, MYCBP2, MYCBPAP, MYCL, MYCL-AS1, MYCNUT, MYD88, MYDGF, MYEF2, MYEOV, MYG1,
MYH10, MYH11, MYH14, MYH15, MYH16, MYH2, MYH7B, MYH9, MYL11, MYL12-AS1, MYL12A, MYL12B, MYL4, MYL5, MYL6, MYL6B, MYL6B-AS1, MYLIP, MYLK, MYLK3, MYMK, MYMX, MYNN, MYO10, MYO15A,
MYO15B, MYO18A, MYO18B, MYO19, MYO1A, MYO1B, MYO1B-AS1, MYO1C, MYO1D, MYO1E, MYO1F, MYO1H, MYO3B, MYO3B-AS1, MYO5A, MYO5B, MYO5C, MYO6, MYO7A, MYO7B, MYO9A, MYO9B, MYOF, MYOM1, MYOM2,
MYOM3, MYORG, MYPOP, MYRFL, MYRIP, MZB1, MZF1, MZT2B, N4BP1, N4BP2, N4BP2L2, N4BP3, NAA10, NAA15, NAA20, NAA25, NAA30, NAA35, NAA38, NAA40, NAA60, NAA80, NAAA, NAALADL2, NAALADL2-AS3,
NAB1, NAB2, NABP1, NABP2, NACA, NACA4P, NACAP5, NACC1, NADK, NADK2, NADSYN1, NAE1, NAGK, NAGLU, NAGS, NAIF1, NALCN, NALT1, NAMPT, NAMPT-AS1, NANOG, NANOS1, NANS, NAP1L1, NAP1L4,
NAP1L5P1, NAPA, NAPB, NAPG, NAPRT, NAPSA, NAPSB, NARF, NARF-AS2, NARS1, NARS2, NASP, NAT10, NAT14, NAT9, NATD1, NAV1, NAV2, NAV3, NAXD, NAXE, NAXEP1, NBAS, NBEAL1, NBEAL2,
NBEAP2, NBN, NBPF12, NBPF15, NBPF25P, NBPF3, NCALD, NCAM1, NCAM1-AS2, NCAN, NCAPD2, NCAPD3, NCAPG, NCAPG2, NCAPH2, NCBP1, NCBP2, NCBP2AS2, NCBP3, NCEH1, NCF2, NCF4, NCF4-AS1, NCKAP1, NCKAP1L,
NCKAP5L, NCKIPSD, NCLN, NCMAP, NCOA1, NCOA2, NCOA3, NCOA4, NCOA5, NCOA6, NCOA7, NCOR1, NCOR2, NCR2, NCS1, NCSTN, NDC1, NDE1, NDEL1, NDFIP1, NDNF, NDRG1, NDRG2, NDRG3, NDRG4,
NDST1, NDST2, NDUFA10, NDUFA11, NDUFA12, NDUFA13, NDUFA2, NDUFA3, NDUFA3P2, NDUFA5, NDUFA6, NDUFA6-DT, NDUFA7, NDUFA9, NDUFAB1, NDUFAF1, NDUFAF3, NDUFAF5, NDUFAF6, NDUFAF8, NDUFB11, NDUFB2P1, NDUFB3, NDUFB4P10, NDUFB4P8,
NDUFB6, NDUFB7, NDUFB8, NDUFB9, NDUFC1, NDUFC2, NDUFC2-KCTD14, NDUFS1, NDUFS2, NDUFS3, NDUFS4, NDUFS6, NDUFS6P1, NDUFS7, NDUFV1, NDUFV1-DT, NDUFV2-AS1, NDUFV3, NEAT1, NEBL, NECAB2, NECAB3, NECAP1, NECAP2, NECTIN1,
NECTIN1-AS1, NECTIN2, NECTIN3, NEDD4L, NEDD9, NEGR1, NEIL1, NEIL2, NEIL3, NEK1, NEK10, NEK2, NEK2-DT, NEK4, NEK6, NEK7, NEK8, NELFA, NELFCD, NELFE, NEMF, NEMP1, NENF, NEPRO-AS1, NET1,
NEU1, NEU2, NEURL1, NEURL1B, NEURL2, NEURL4, NF2, NFAM1, NFASC, NFAT5, NFATC1, NFATC2, NFATC2IP, NFATC2IP-AS1, NFATC3, NFATC4, NFE2, NFE2L1, NFE2L1-DT, NFE2L2, NFE2L3, NFIA, NFIA-AS1, NFIC, NFIX,
NFKB1, NFKB2, NFKBIA, NFKBIB, NFKBID, NFKBIE, NFKBIL1, NFKBIZ, NFRKB, NFS1, NFU1, NFX1, NFXL1, NFYB, NFYC, NGF-AS1, NGLY1, NGRN, NHERF1, NHERF2, NHLRC2, NHLRC3, NHLRC4, NHP2, NHSL1,
NIBAN1, NIBAN2, NIBAN3, NID2, NIF3L1, NIFK-AS1, NIN, NINJ1, NINJ2-AS1, NINL, NIP7, NIPA2, NIPAL1, NIPAL2, NIPAL3, NIPBL, NIPSNAP1, NIPSNAP2, NIT1, NIT2, NKAIN1, NKAIN4, NKAP, NKAPP1, NKD1,
NKD2, NKG7, NKILA, NKIRAS1, NKIRAS2, NKTR, NKX2-2, NKX6-1, NKX6-3, NLE1, NLGN1, NLGN2, NLK, NLN, NLRC3, NLRC4, NLRC5, NLRP1, NLRP11, NLRP13, NLRP2, NLRP3, NLRP4, NLRP7, NLRX1,
NMD3, NME1, NME1-NME2, NME3, NME6, NME7, NMI, NMNAT1, NMRAL1, NMRK1, NMRK2, NMT1, NMT2, NMU, NNT, NOA1, NOB1, NOC2LP1, NOC3L, NOC4L, NOCT, NOD1, NOD2, NODAL, NOL11,
NOL12, NOL3, NOL4L, NOL7, NOL8, NOL9, NOLC1, NOM1, NOMO1, NOMO3, NOP10, NOP14, NOP16, NOP2, NOP53, NOP56, NOP58, NOP9, NORAD, NOS1AP, NOS2P1, NOS3, NOSIP, NOTCH1, NOTCH2,
NOTCH2P1, NOTCH3, NOTCH4, NOTUM, NOXA1, NOXO1, NPAS1, NPAS2, NPAS3, NPAT, NPC1, NPC2, NPDC1, NPEPPS, NPEPPSP1, NPFF, NPHP4, NPHS1, NPIPA5, NPIPB11, NPIPB2, NPL, NPLOC4, NPM1, NPM1P40,
NPM2, NPNT, NPPA, NPPB, NPPC, NPRL3, NPTN, NPTN-IT1, NPTX1, NPY2R, NQO2, NR0B2, NR1D1, NR1D2, NR1H2, NR1H3, NR1H4, NR2C1, NR2C2, NR2E1, NR2F1, NR2F1-AS1, NR2F6, NR3C1, NR4A1,
NR4A2, NR4A3, NR6A1, NRAD1, NRARP, NRBF2, NRBP1, NRCAM, NRDC, NRDE2, NREP, NREPP1, NRF1, NRG1, NRG1-IT3, NRG4, NRIP2, NRIP3, NRL, NRM, NRN1, NRN1L, NRP1, NRP2, NRROS,
NRSN2, NRXN1, NRXN2, NRXN3, NSA2, NSD1, NSD2, NSFL1C, NSG2, NSL1, NSMAF, NSMCE1, NSMCE1-DT, NSMCE2, NSMCE3, NSMCE4A, NSMF, NSRP1, NSUN2, NSUN3, NSUN4, NSUN5, NSUN6, NSUN7, NT5C2,
NT5DC2, NT5DC3, NT5M, NTAN1, NTAQ1, NTF3, NTF4, NTHL1, NTM, NTMT1, NTMT2, NTN4, NTNG1, NTNG2, NTRK1, NTRK2, NTS, NTSR1, NUB1, NUBP1, NUBPL, NUCB1, NUCB2, NUCKS1, NUCLEOLIN,
NUDCD1, NUDCD2, NUDCD3, NUDT1, NUDT13, NUDT14, NUDT15, NUDT17, NUDT18, NUDT19, NUDT19P4, NUDT22, NUDT3, NUDT4, NUDT5, NUDT6, NUDT7, NUDT9, NUF2, NUFIP1, NUFIP2, NUGGC, NUMA1, NUMA1-AS1, NUMBL,
NUP107, NUP133, NUP153, NUP155, NUP160, NUP205, NUP210, NUP214, NUP37, NUP42, NUP43, NUP50, NUP50-DT, NUP54, NUP58, NUP62, NUP88, NUP93, NUP93-DT, NUSAP1, NUTF2, NUTM1, NVL, NXF1, NXF5,
NXN, NXPE3, NXPH3, NXPH4, NXT1, NYAP1, NYNRIN, OAF, OAS1, OAS2, OAS3, OASL, OAT, OAZ1, OAZ2, OAZ3, OBI1, OBI1-AS1, OBP2A, OBP2B, OBSCN, OBSL1, OC90, OCEL1, OCIAD1,
OCIAD2, OCLN, OCM, OCSTAMP, ODAD1, ODAD3, ODAD4, ODC1, ODR4, OGA, OGDH, OGFOD2, OGFOD3, OGFR, OGFRL1, OGG1, OGT, OIP5, OIP5-AS1, OLA1, OLFM1, OLFM2, OLFML2A, OLFML2B, OLFML3,
OLIG3, OLMALINC, OMA1, ONECUT1, ONECUT3, OOSP1P1, OOSP4B, OPA1, OPA3, OPLAH, OPN3, OPRL1, OR10U1P, OR13A1, OR13E1P, OR13F1, OR1AB1P, OR2AT4, OR2T7, OR2W4P, OR51A7, OR51C4P, OR52J2P, OR52K1, OR5AZ1P,
OR5G5P, OR5S1P, OR6B2, OR6B3, OR6L1P, OR6L2P, OR7E106P, OR7E23P, OR7E38P, OR9G4, OR9Q1, ORAI2, ORC1, ORC2, ORC3, ORC4, ORC5, ORMDL1, ORMDL3, OS9, OSBP2, OSBPL10, OSBPL10-AS1, OSBPL1A, OSBPL3,
OSBPL5, OSBPL7, OSBPL9, OSCAR, OSER1, OSER1-DT, OSGEPL1, OSGEPL1-AS1, OSGIN1, OSGIN2, OSM, OSR2, OST4, OSTC, OSTCP2, OSTF1, OSTM1, OTOA, OTOF, OTUB2, OTUD1, OTUD3, OTUD4, OTUD5, OTUD6B,
OTUD6B-AS1, OTULIN, OTULIN-DT, OTULINL, OTX2, OVCA2, OVOL1, OXA1L, OXA1L-DT, OXCT1, OXLD1, OXSM, OXSR1, P2RX1, P2RX4, P2RX5, P2RX5-TAX1BP3, P2RX6, P2RX7, P2RY10, P2RY2, P2RY6, P2RY8, P3H1, P3H3,
P3H4, P4HA2, P4HB, P4HTM, PA2G4, PAAF1, PABIR2, PABPC1, PABPC1L, PABPC4, PABPN1, PABPN1L, PACC1, PACRG, PACRG-AS3, PACRGL, PACS1, PACS2, PACSIN1, PACSIN2, PADI1, PADI2, PADI4, PADI6, PAEP,
PAFAH1B1, PAFAH1B2, PAFAH1B3, PAFAH2, PAG1, PAICS, PAIP1, PAIP2, PAIP2B, PAK1, PAK4, PALB2, PALD1, PALLD, PALM, PALM2, PALM3, PALS1, PALS2, PAM, PAN3, PANK1, PANK1-AS1, PANK2, PANK3,
PANK4, PANO1, PANX1, PAOX, PAPLN, PAPOLG, PAPPA, PAPPA2, PAPSS1, PAQR3, PARAIL, PARD3, PARD6A, PARD6B, PARK7, PARL, PARM1, PARN, PARP1, PARP10, PARP11-AS1, PARP12, PARP14, PARP15, PARP16,
PARP3, PARP4, PARP6, PARP8, PARP9, PARPBP, PARVA, PARVB, PARVG, PASK, PATJ, PATL2, PATZ1, PAX5, PAX6, PAX7, PAX9, PAXBP1, PAXIP1, PBK, PBLD, PBOV1, PBRM1, PBX1, PBX1-AS1,
PBX2, PBX3, PC, PCAT7, PCBD2, PCBP1-AS1, PCBP2, PCBP3, PCBP4, PCCA, PCCB, PCDH1, PCDH15, PCDH18, PCDH8, PCDHAC2, PCDHGC3, PCDHGC4, PCED1A, PCED1B, PCED1B-AS1, PCF11, PCGF1, PCGF3, PCGF5,
PCID2, PCIF1, PCLAF, PCLO, PCM1, PCMTD1, PCNA, PCNP, PCNT, PCNX2, PCNX3, PCNX4, PCNX4-DT, PCOLCE, PCP2, PCSK1, PCSK2, PCSK4, PCSK5, PCSK6, PCSK6-AS1, PCSK7, PCSK9, PCYOX1, PCYOX1L,
PCYT1A, PCYT2, PDAP1, PDCD1, PDCD10, PDCD11, PDCD2, PDCD5, PDCD6, PDCD6IP, PDCL, PDCL3, PDE11A, PDE1A, PDE1B, PDE2A, PDE4A, PDE4C, PDE4D, PDE4D-AS1, PDE4DIPP6, PDE5A, PDE6D, PDE6G, PDE7A,
PDE8A, PDE9A, PDF, PDGFA, PDGFA-DT, PDGFB, PDGFRA, PDGFRL, PDHA1, PDHX, PDIA2, PDIA4, PDIA5, PDIA6, PDIK1L, PDK1, PDK2, PDLIM1, PDLIM2, PDLIM3, PDLIM4, PDLIM5, PDLIM7, PDP2, PDPR,
PDPR2P, PDRG1, PDS5A, PDS5B, PDSS2, PDXDC1, PDXDC2P-NPIPB14P, PDXK, PDYN-AS1, PDZD11, PDZD2, PDZD7, PDZD9, PDZK1IP1, PDZRN3, PEA15, PEAK1, PEAR1, PEBP1, PEBP4, PEBP4-AS1, PECAM1, PECR, PEDS1, PEDS1-UBE2V1,
PELATON, PELP1-DT, PEMT, PEPD, PER1, PER2, PERM1, PERP, PES1, PET100, PET117, PEX1, PEX10, PEX11B, PEX11G, PEX12, PEX13, PEX14, PEX19, PEX26, PEX3, PEX39, PEX5, PEX5L, PEX6,
PFAS, PFDN2, PFDN4, PFDN5, PFKFB2, PFKFB3, PFKFB3-AS1, PFKFB4, PFKM, PFKP, PFN1, PFPLP, PGA3, PGA5, PGAM1, PGAM1P11, PGAM1P3, PGAM2, PGAM5, PGAP3, PGAP6, PGBD1, PGBD2, PGBD4, PGBD5,
PGD, PGGHG, PGGT1B, PGLS, PGLS-DT, PGLYRP4, PGM1, PGM2, PGM2L1, PGM3, PGPEP1L, PGS1, PHACTR1, PHACTR3, PHB1, PHB2, PHC1, PHC2, PHC3, PHF1, PHF10, PHF11, PHF12, PHF13, PHF19,
PHF2, PHF20, PHF21A, PHF21B, PHF23, PHF5A, PHF8, PHGDH, PHGR1, PHIP, PHKA2, PHLDA1, PHLDA3, PHLDB1, PHLDB2, PHLDB3, PHLPP1, PHLPP2, PHOSPHO1, PHOSPHO2, PHOX2A, PHPT1, PHRF1, PHTF2, PHYH,
PHYHD1, PHYHIP, PHYKPL, PI16, PI4K2B, PI4KA, PI4KB, PIAS1, PIAS3, PIAS4, PIBF1, PICALM, PICART1, PICK1, PID1, PIDD1, PIERCE2, PIEZO1, PIEZO2, PIF1, PIGA, PIGB, PIGBOS1, PIGC, PIGF,
PIGG, PIGK, PIGL, PIGN, PIGO, PIGO-AS1, PIGQ, PIGQP1, PIGS, PIGT, PIGU, PIGW, PIGX, PIGZ, PIH1D1, PIK3AP1, PIK3C2A, PIK3C3, PIK3CA, PIK3CA-DT, PIK3CB, PIK3CD, PIK3CD-AS1, PIK3CD-AS2, PIK3CG,
PIK3IP1, PIK3R1, PIK3R2, PIK3R3, PIK3R5, PIK3R5-DT, PIKFYVE, PILRA, PILRB, PIM1, PIM2, PIM3, PIN1, PIN1-DT, PINX1, PIP, PIP4K2B, PIP4K2C, PIP4P1, PIP4P2, PIP5K1A, PIP5K1B, PIP5K1C, PIP5KL1, PIPOX,
PIR, PISD, PITHD1, PITPNA, PITPNA-AS1, PITPNM1, PITPNM2, PITPNM2-AS1, PITRM1, PITX1-AS1, PIWIL2, PIWIL3, PJA1, PJA2, PJVK, PKD1, PKD1L2, PKD2, PKIA-AS1, PKIG, PKM, PKMP3, PKMYT1, PKN1, PKN2,
PKN3, PKNOX1, PKNOX2, PKP2, PKP3, PKP4-AS1, PLA2G12A, PLA2G15, PLA2G1B, PLA2G2C, PLA2G2D, PLA2G2F, PLA2G4B, PLA2G4C, PLA2G4E-AS1, PLA2G4F, PLA2G5, PLA2G6, PLAAT2, PLAAT3, PLAAT4, PLAAT5, PLAC8, PLAC9P1, PLAG1,
PLAGL1, PLAGL2, PLAT, PLAU, PLAUR, PLB1, PLBD1, PLBD2, PLCB2, PLCB4, PLCD3, PLCD4, PLCG1, PLCH1, PLCH2, PLCL2, PLCXD1, PLCXD2, PLD1, PLD2, PLD3, PLD4, PLD5, PLD6, PLEC,
PLEK, PLEK2, PLEKHA2, PLEKHA3, PLEKHA4, PLEKHA5, PLEKHA6, PLEKHA7, PLEKHA8, PLEKHB1, PLEKHD1, PLEKHF2, PLEKHG2, PLEKHG3, PLEKHG4, PLEKHG4B, PLEKHG5, PLEKHG6, PLEKHH1, PLEKHH2, PLEKHJ1, PLEKHM1, PLEKHM1P1, PLEKHM2, PLEKHM3,
PLEKHN1, PLEKHO1, PLEKHO2, PLET1, PLGRKT, PLIN1, PLIN4, PLK1, PLK2, PLK3, PLK5, PLOD3, PLP2, PLPBP, PLPP2, PLPP5, PLPP6, PLPPR1, PLPPR2, PLPPR3, PLRG1, PLS1, PLS3, PLSCR1, PLSCR2,
PLSCR3, PLTP, PLVAP, PLXDC1, PLXNA1, PLXNA2, PLXNA3, PLXNB1, PLXNB2, PLXNB3, PLXNC1, PLXND1, PMAIP1, PMEL, PMEPA1, PMF1, PMF1-BGLAP, PMFBP1, PML, PMPCA, PMPCB, PMS1, PMS2, PMS2CL, PMS2P3,
PMS2P4, PMVK, PNISR, PNKP, PNMA1, PNMA6F, PNMA8A, PNMA8B, PNMA8C, PNN, PNO1, PNOC, PNP, PNPLA2, PNPLA5, PNPLA6, PNPLA7, PNPLA8, PNRC1, PNRC1-DT, PNRC2, POC1A, POC1B-GALNT4, POC5, PODNL1,
PODXL, POFUT1, POFUT2, POFUT3, POFUT4, POGK, POGLUT2, POLA2, POLB, POLD1, POLD2, POLD3, POLD4, POLDIP2, POLDIP3, POLE, POLE2, POLE3, POLG, POLG-DT, POLG2, POLH, POLI, POLK, POLL,
POLM, POLN, POLQ, POLR1A, POLR1B, POLR1C, POLR1E, POLR1F, POLR1G, POLR1H, POLR1HASP, POLR2B, POLR2C, POLR2D, POLR2E, POLR2F-AS1, POLR2H, POLR2I, POLR2J3-UPK3BL2, POLR2J4, POLR2K, POLR2L, POLR2M, POLR3A, POLR3B,
POLR3C, POLR3D, POLR3E, POLR3G, POLRMT, POM121, POMGNT2, POMK, POMP, POMT1, POMT2, PON1, POP4, POPDC1, POPDC1-AS1, POPDC2, POPDC3, POR, POT1, POU2AF1, POU2F1, POU2F2, POU2F3, POU3F2, POU4F1,
POU5F1, POU5F1P6, POU6F1, POU6F2, PPA2, PPARD, PPARGC1A, PPARGC1B, PPAT, PPBPP1, PPBPP2, PPCDC, PPEF1, PPEF2, PPFIA1, PPFIA3, PPFIA4, PPFIBP1, PPFIBP2, PPHLN1, PPIA, PPIAP20, PPIAP41, PPIB, PPID,
PPIF, PPIG, PPIH, PPIL2, PPIL3, PPIL4, PPIP5K2, PPL, PPM1A, PPM1F, PPM1G, PPM1H, PPM1J, PPM1K, PPM1K-DT, PPM1L, PPM1M, PPM1N, PPME1, PPOX, PPP1CA, PPP1CB, PPP1CC, PPP1R10, PPP1R11,
PPP1R12A, PPP1R12B, PPP1R12C, PPP1R13B, PPP1R13B-DT, PPP1R13L, PPP1R14A, PPP1R14B-AS1, PPP1R14C, PPP1R15A, PPP1R15B, PPP1R16A, PPP1R16B, PPP1R18, PPP1R1B, PPP1R2, PPP1R21, PPP1R26, PPP1R26-AS1, PPP1R27, PPP1R35-AS1, PPP1R36, PPP1R37, PPP1R3B, PPP1R3D,
PPP1R3E, PPP1R3F, PPP1R42, PPP1R7, PPP1R8, PPP1R9B, PPP2CA, PPP2CB, PPP2R1A, PPP2R2B, PPP2R3B, PPP2R3C, PPP2R5A, PPP2R5B, PPP2R5C, PPP2R5CP, PPP2R5D, PPP2R5E, PPP3CA, PPP3CA-DT, PPP3CB, PPP3CB-AS1, PPP4C, PPP4R1, PPP4R3A,
PPP4R3B, PPP4R3B-DT, PPP4R4, PPP5C, PPP5D1P, PPP6C, PPP6R1, PPP6R2, PPP6R3, PPRC1, PPT2, PPT2-EGFL8, PPWD1, PPY, PQBP1, PRADC1, PRADX, PRAG1, PRAM1, PRAME, PRAME-AS, PRAMEF18, PRAMEF35P, PRANCR, PRAP1,
PRC1, PRCC, PRCD, PRCP, PRCPP1, PRDM1, PRDM10, PRDM10-DT, PRDM15, PRDM2, PRDM4, PRDM6, PRDX1, PRDX2, PRDX5, PREB, PRELID1, PRELID3A, PRELID3B, PRELID3BP5, PREPL, PREX1, PRICKLE1, PRICKLE3, PRICKLE4,
PRIM2, PRIMPOL, PRKAB1, PRKAB2, PRKACA, PRKACB, PRKAG1, PRKAG2, PRKAG3, PRKAR1A, PRKAR1AP1, PRKAR1B, PRKAR1B-AS2, PRKAR2B, PRKCB, PRKCD, PRKCE, PRKCG, PRKCH, PRKCI, PRKCSH, PRKCZ, PRKD2, PRKDC, PRKG1-AS1,
PRKG2, PRKG2-AS1, PRKN, PRKRA, PRKRIP1, PRLH, PRLHR, PRLR, PRM2, PRMT1, PRMT2, PRMT2IP, PRMT5, PRMT5-DT, PRMT7, PRMT8, PRMT9, PRO1804, PROB1, PROC, PROCA1, PROCR, PROM1, PROM2, PRORP,
PROSER1, PROSER2, PROSER3, PROX1, PROX1-AS1, PRP4K, PRPF18, PRPF19, PRPF3, PRPF31, PRPF38A, PRPF38B, PRPF39, PRPF39-DT, PRPF4, PRPF40A, PRPF40B, PRPF6, PRPF8, PRPH, PRPSAP1, PRPSAP2, PRR11, PRR12, PRR14,
PRR14L, PRR15, PRR16, PRR18, PRR19, PRR22, PRR27, PRR29-AS1, PRR3, PRR36, PRR4, PRR5, PRR5-ARHGAP8, PRR5L, PRR7, PRRC1, PRRC2A, PRRC2B, PRRC2C, PRRT1, PRRT2, PRRT4, PRRX1, PRRX2-AS1, PRSS12,
PRSS16, PRSS2, PRSS21, PRSS22, PRSS23, PRSS27, PRSS3, PRSS35, PRSS36, PRSS38, PRSS47P, PRSS48, PRSS51, PRSS53, PRSS56, PRTG, PRTN3, PRUNE1, PRUNE2, PRX, PRXL2A, PRXL2B, PSAP, PSCA, PSD,
PSD3, PSD4, PSEN1, PSEN2, PSG4, PSIP1, PSMA1, PSMA2, PSMA3, PSMA3-AS1, PSMA6, PSMB1, PSMB10, PSMB3, PSMB4, PSMB5, PSMB6, PSMB7, PSMB8, PSMB8-AS1, PSMB9, PSMC1, PSMC2, PSMC3, PSMC3IP,
PSMC4, PSMC5, PSMD1, PSMD11, PSMD13, PSMD14, PSMD14-DT, PSMD2, PSMD2P1, PSMD3, PSMD4, PSMD5, PSMD6, PSMD7, PSMD7-DT, PSMD8, PSMD8P1, PSMD9, PSME1, PSME2, PSME3, PSME4, PSMF1, PSMG1, PSMG2,
PSMG4, PSORS1C1, PSPC1, PSPC1P1, PSPH, PSPN, PSTK, PSTPIP1, PTAR1, PTBP1, PTCD1, PTCD2, PTCD3, PTCH1, PTCRA, PTCSC2, PTDSS1, PTDSS2, PTEN, PTGDR2, PTGER4, PTGES, PTGES2, PTGES2-DT, PTGES3,
PTGES3L, PTGES3L-AARSD1, PTGIR, PTGR3, PTGS1, PTH1R, PTH2, PTK2, PTK2B, PTK6, PTK7, PTMA, PTMS, PTOV1, PTOV1-AS1, PTP4A1, PTP4A2, PTPA, PTPMT1, PTPN1, PTPN11, PTPN12, PTPN13, PTPN18, PTPN2,
PTPN22, PTPN23, PTPN23-DT, PTPN4, PTPN5, PTPN6, PTPN7, PTPRA, PTPRC, PTPRCAP, PTPRE, PTPRF, PTPRG, PTPRJ, PTPRN, PTPRS, PTPRU, PTRH1, PTRH2, PTRHD1, PTTG1, PUDP, PUF60, PUM1, PUM2,
PUM3, PURA, PURB, PUS1, PUS10, PUS7, PUS7L, PUSL1, PVALB, PVALEF, PVR, PVRIG, PVT1, PWP1, PWWP2A, PWWP3A, PXDC1, PXDN, PXK, PXMP2, PXMP4, PXN, PXN-AS1, PXT1, PXYLP1,
PYCR1, PYCR2, PYGB, PYGL, PYGM, PYGO1, PYGO2, PYM1, PYROXD1, PYROXD2, PYY, PZP, QARS1, QDPR, QKI, QPCT, QPCTL, QRICH1, QRICH2, QSOX1, QSOX2, QTRT1, QTRT2, R3HCC1, R3HCC1L,
R3HDM1, R3HDM2, R3HDM2-DT, R3HDM4, RAB11A, RAB11FIP1, RAB11FIP3, RAB11FIP4, RAB11FIP5, RAB12, RAB13, RAB14, RAB18, RAB19, RAB1B, RAB21, RAB24, RAB25, RAB26, RAB27A, RAB27B, RAB29, RAB2B, RAB30, RAB30-DT,
RAB31, RAB33B, RAB33B-AS1, RAB34, RAB35, RAB36, RAB37, RAB39A, RAB3A, RAB3D, RAB3GAP2, RAB3IL1, RAB3IP, RAB3IP-DT, RAB40B, RAB40C, RAB4B, RAB5A, RAB5B, RAB5C, RAB5IF, RAB6A, RAB7A, RAB7B, RAB8A,
RABAC1, RABEP2, RABEPK, RABGAP1, RABGAP1L, RABGAP1L-DT, RABGEF1, RABGEF1P2, RABGGTA, RABIF, RABL2B, RABL3, RABL6, RAC1, RAC2, RACGAP1, RACK1, RAD1, RAD17, RAD21, RAD23A, RAD23B, RAD50, RAD51, RAD51AP1,
RAD51B, RAD51C, RAD51D, RAD52, RAD54L, RAD54L2, RAD9A, RAD9B, RADIL, RAET1E, RAET1E-AS1, RAET1G, RAF1, RAG1, RAI1, RAI14, RALA, RALBP1, RALGAPA1, RALGAPA2, RALGAPB, RALGDS, RALGPS1, RALGPS2, RALY,
RAMAC, RAMACL, RAMP1, RAMP2, RAN, RANBP10, RANBP2, RANBP3, RANBP3-DT, RANBP6, RANBP9, RANGAP1, RANGRF, RAP1A, RAP1GAP, RAP1GAP2, RAP1GDS1, RAP2A, RAP2B, RAP2C, RAPGEF1, RAPGEF2, RAPGEF3, RAPGEF4, RAPGEF5,
RAPGEF6, RAPGEFL1, RAPH1, RAPSN, RARA, RARA-AS1, RARG, RARS1, RARS2, RASA1, RASA2, RASAL1, RASAL3, RASGEF1A, RASGEF1B, RASGEF1C, RASGRF1, RASGRP2, RASGRP3, RASGRP4, RASIP1, RASL10A, RASSF1, RASSF1-AS1, RASSF2,
RASSF4, RASSF5, RASSF8, RASSF8-AS1, RAVER1, RAVER2, RB1-DT, RBAK, RBAK-RBAKDN, RBBP4, RBBP5, RBBP6, RBBP7, RBBP8, RBBP8NL, RBBP9, RBCK1, RBFA, RBFADN, RBFOX2, RBFOX3, RBIS, RBKS, RBL1, RBL2,
RBM10, RBM12, RBM12B, RBM12B-DT, RBM14, RBM14-RBM4, RBM15, RBM15B, RBM17, RBM18, RBM19, RBM20, RBM22P12, RBM22P7, RBM23, RBM24, RBM25, RBM26, RBM27, RBM27-POU4F3, RBM28, RBM3, RBM33, RBM33-DT, RBM34,
RBM39, RBM4, RBM41, RBM42, RBM43, RBM47, RBM48, RBM4B, RBM6, RBM7, RBM8A, RBMS1, RBMS2, RBMS3, RBMS3-AS3, RBMX, RBP1, RBPJ, RBPJL, RBPMS, RBSN, RBX1, RC3H1, RC3H1-DT, RC3H2,
RCAN1, RCAN3, RCBTB1, RCBTB2, RCC1, RCC2, RCC2-AS1, RCCD1, RCE1, RCN1, RCN2, RCN3, RCOR1, RCOR2, RCOR3, RCVRN, RD3, RDH10-AS1, RDH11, RDH12, RDH13, RDH14, RDH5, RDH8, RDUR,
RDX, REC8, RECQL, RECQL4, RECQL5, REEP2, REEP3, REEP4, REEP5, REEP6, RELA, RELCH, RELL1, RELT, REM2, RENBP, REPIN1, REPIN1-AS1, REPS1, REPS2, RER1, RERE, RESF1, REST, RETNLB,
RETREG2, RETREG3, RETSAT, REV3L, REX1BD, REXO1, REXO2, REXO4, REXO5, RFC1, RFC2, RFC4, RFC5, RFESD, RFFL, RFK, RFPL2, RFTN1, RFX1, RFX2, RFX3, RFX4, RFX5, RFX8, RFXANK,
RFXAP, RGCC, RGL2, RGL3, RGL4, RGMA, RGMB, RGMB-AS1, RGP1, RGS1, RGS10, RGS11, RGS12, RGS14, RGS16, RGS17, RGS18, RGS19, RGS2, RGS3, RGS4, RGS5, RGS7, RGS9, RGS9BP,
RHBDD1, RHBDD2, RHBDD3, RHBDF1, RHBDF2, RHCE, RHEB, RHEBL1, RHEBP3, RHEX, RHOA, RHOBTB1, RHOBTB2-AS1, RHOBTB3, RHOC, RHOD, RHOF, RHOH, RHOQ, RHOT1, RHOT2, RHOV, RHOXF1-AS1, RHPN1, RHPN2,
RIBC1, RIC8A, RICTOR, RIF1, RIGI, RILP, RILPL2, RIMKLB, RIMOC1, RIMS1, RIN1, RIN2, RIN3, RING1, RINL, RINT1, RIOK1, RIOK2, RIOX1, RIOX2, RIPK1, RIPK2, RIPOR1, RIPOR2, RIPOR3,
RIPOR3-AS1, RIT1, RLF, RLIM, RLN1, RLN2, RMC1, RMDN1, RMDN2, RMDN3, RMI1, RMI2, RMND1, RMND5A, RMND5B, RMP24, RMP24P1, RMP64, RMST, RN7SK, RN7SKP11, RN7SKP113, RN7SKP114, RN7SKP122, RN7SKP134,
RN7SKP141, RN7SKP153, RN7SKP16, RN7SKP168, RN7SKP171, RN7SKP188, RN7SKP195, RN7SKP206, RN7SKP225, RN7SKP227, RN7SKP235, RN7SKP247, RN7SKP248, RN7SKP250, RN7SKP253, RN7SKP256, RN7SKP259, RN7SKP276, RN7SKP286, RN7SKP29, RN7SKP57, RN7SKP58, RN7SKP59, RN7SKP75, RN7SKP8,
RN7SKP80, RN7SKP85, RN7SKP9, RN7SKP92, RN7SKP97, RN7SL1, RN7SL108P, RN7SL110P, RN7SL124P, RN7SL126P, RN7SL149P, RN7SL150P, RN7SL160P, RN7SL176P, RN7SL185P, RN7SL187P, RN7SL192P, RN7SL198P, RN7SL2, RN7SL200P, RN7SL203P, RN7SL209P, RN7SL217P, RN7SL222P, RN7SL229P,
RN7SL22P, RN7SL236P, RN7SL241P, RN7SL254P, RN7SL260P, RN7SL262P, RN7SL275P, RN7SL284P, RN7SL288P, RN7SL290P, RN7SL304P, RN7SL306P, RN7SL310P, RN7SL311P, RN7SL319P, RN7SL322P, RN7SL340P, RN7SL364P, RN7SL36P, RN7SL371P, RN7SL377P, RN7SL382P, RN7SL38P, RN7SL399P, RN7SL417P,
RN7SL429P, RN7SL43P, RN7SL44P, RN7SL456P, RN7SL45P, RN7SL469P, RN7SL473P, RN7SL478P, RN7SL484P, RN7SL495P, RN7SL498P, RN7SL499P, RN7SL503P, RN7SL521P, RN7SL523P, RN7SL52P, RN7SL541P, RN7SL543P, RN7SL555P, RN7SL558P, RN7SL55P, RN7SL574P, RN7SL575P, RN7SL577P, RN7SL589P,
RN7SL58P, RN7SL592P, RN7SL606P, RN7SL60P, RN7SL625P, RN7SL653P, RN7SL659P, RN7SL666P, RN7SL675P, RN7SL685P, RN7SL688P, RN7SL692P, RN7SL697P, RN7SL704P, RN7SL708P, RN7SL719P, RN7SL736P, RN7SL744P, RN7SL753P, RN7SL774P, RN7SL775P, RN7SL784P, RN7SL807P, RN7SL813P, RN7SL828P,
RN7SL82P, RN7SL838P, RN7SL841P, RN7SL849P, RN7SL869P, RNA5SP107, RNA5SP108, RNA5SP115, RNA5SP120, RNA5SP123, RNA5SP132, RNA5SP139, RNA5SP146, RNA5SP152, RNA5SP159, RNA5SP21, RNA5SP212, RNA5SP230, RNA5SP232, RNA5SP241, RNA5SP244, RNA5SP266, RNA5SP27, RNA5SP275, RNA5SP280,
RNA5SP283, RNA5SP296, RNA5SP298, RNA5SP301, RNA5SP319, RNA5SP327, RNA5SP333, RNA5SP334, RNA5SP367, RNA5SP379, RNA5SP387, RNA5SP390, RNA5SP393, RNA5SP406, RNA5SP429, RNA5SP448, RNA5SP462, RNA5SP463, RNA5SP464, RNA5SP492, RNA5SP494, RNA5SP499, RNA5SP60, RNA5SP64, RNA5SP75,
RNA5SP79, RNA5SP82, RNA5SP85, RNA5SP94, RNASE4, RNASE6, RNASEH1, RNASEH1-DT, RNASEH2A, RNASEH2B, RNASEK, RNASEK-C17orf49, RNASET2, RND1, RND2, RND3, RNF10, RNF11, RNF111, RNF113A, RNF114, RNF115, RNF121, RNF123, RNF125,
RNF126, RNF13, RNF138, RNF139, RNF139-DT, RNF14, RNF141, RNF144A, RNF144B, RNF145, RNF146, RNF149, RNF14P3, RNF150, RNF151, RNF157, RNF157-AS1, RNF166, RNF168, RNF183, RNF185, RNF186, RNF187, RNF19A, RNF19B,
RNF212, RNF212-DT, RNF213, RNF213-AS1, RNF214, RNF216, RNF216P1, RNF220, RNF223, RNF225, RNF25, RNF31, RNF32, RNF32-AS1, RNF32-DT, RNF34, RNF38, RNF39, RNF4, RNF40, RNF41, RNF43, RNF44, RNF5, RNF6,
RNF7, RNFT2, RNGTT, RNH1, RNMT, RNPEP, RNPEPL1, RNPS1, RNU1-1, RNU1-100P, RNU1-124P, RNU1-14P, RNU1-16P, RNU1-19P, RNU1-2, RNU1-31P, RNU1-38P, RNU1-44P, RNU11, RNU2-17P, RNU2-2, RNU2-35P, RNU2-36P, RNU2-37P, RNU2-56P,
RNU2-60P, RNU2-63P, RNU2-6P, RNU4-30P, RNU4-40P, RNU4-41P, RNU4-68P, RNU4-72P, RNU4-77P, RNU4ATAC, RNU5A-1, RNU5A-8P, RNU5D-1, RNU5E-10P, RNU5F-1, RNU6-1009P, RNU6-1017P, RNU6-1028P, RNU6-1048P, RNU6-1067P, RNU6-1084P, RNU6-1105P, RNU6-112P, RNU6-1150P, RNU6-1167P,
RNU6-1170P, RNU6-1175P, RNU6-1190P, RNU6-1191P, RNU6-1205P, RNU6-1213P, RNU6-1262P, RNU6-1275P, RNU6-1279P, RNU6-1294P, RNU6-1322P, RNU6-141P, RNU6-142P, RNU6-148P, RNU6-15P, RNU6-160P, RNU6-163P, RNU6-166P, RNU6-169P, RNU6-170P, RNU6-178P, RNU6-191P, RNU6-193P, RNU6-2, RNU6-203P,
RNU6-221P, RNU6-223P, RNU6-238P, RNU6-239P, RNU6-269P, RNU6-270P, RNU6-304P, RNU6-340P, RNU6-343P, RNU6-353P, RNU6-380P, RNU6-387P, RNU6-397P, RNU6-430P, RNU6-435P, RNU6-446P, RNU6-454P, RNU6-485P, RNU6-48P, RNU6-494P, RNU6-545P, RNU6-554P, RNU6-559P, RNU6-563P, RNU6-565P,
RNU6-572P, RNU6-604P, RNU6-610P, RNU6-612P, RNU6-662P, RNU6-684P, RNU6-692P, RNU6-696P, RNU6-7, RNU6-720P, RNU6-751P, RNU6-75P, RNU6-767P, RNU6-768P, RNU6-777P, RNU6-784P, RNU6-786P, RNU6-789P, RNU6-797P, RNU6-826P, RNU6-831P, RNU6-832P, RNU6-873P, RNU6-889P, RNU6-9,
RNU6-911P, RNU6-920P, RNU6-924P, RNU6-92P, RNU6-944P, RNU6-960P, RNU6-966P, RNU6-975P, RNU6-984P, RNU6-992P, RNU6ATAC12P, RNU6ATAC13P, RNU6ATAC19P, RNU6ATAC32P, RNU6ATAC36P, RNU6ATAC42P, RNU6ATAC4P, RNU6ATAC7P, RNU7-103P, RNU7-105P, RNU7-127P, RNU7-137P, RNU7-165P, RNU7-182P, RNU7-190P,
RNU7-25P, RNU7-27P, RNU7-57P, RNU7-6P, RNU7-88P, RNU7-92P, RNVU1-14, RNVU1-15, RNVU1-2, RNVU1-22, RNVU1-27, RNVU1-28, RNVU1-2A, RNVU1-3, RNVU1-4, RNY3, RNY3P11, RNY4P37, RO60, ROCK1, ROGDI, ROMO1, ROR1, ROR1-AS1, ROR2,
RORA, RORC, RP9, RP9P, RPA2, RPA3, RPAIN, RPAP1, RPE, RPF1, RPF2, RPGR, RPGRIP1, RPGRIP1L, RPH3A, RPH3AL, RPH3AL-AS1, RPL10, RPL10A, RPL12, RPL12P25, RPL12P37, RPL12P8, RPL13, RPL13AP11,
RPL13AP26, RPL13P5, RPL14P3, RPL15, RPL15P4, RPL17, RPL17-C18orf32, RPL17P1, RPL17P4, RPL17P41, RPL17P43, RPL18, RPL18A, RPL18P11, RPL19, RPL21P122, RPL21P125, RPL21P130, RPL21P21, RPL21P78, RPL22, RPL22L1, RPL23, RPL23A, RPL23AP15,
RPL23AP18, RPL23AP21, RPL23AP34, RPL23AP75, RPL23AP79, RPL23AP8, RPL23AP82, RPL23AP94, RPL24, RPL26, RPL26L1, RPL26L1-AS1, RPL26P13, RPL26P2, RPL26P5, RPL27, RPL27A, RPL27AP2, RPL28, RPL29, RPL3, RPL30, RPL30P12, RPL31, RPL31P21,
RPL31P46, RPL31P50, RPL31P51, RPL32, RPL32P13, RPL32P23, RPL32P3, RPL32P4, RPL34, RPL34-DT, RPL34P1, RPL34P18, RPL34P21, RPL34P31, RPL34P6, RPL35, RPL35A, RPL35P6, RPL36, RPL36A, RPL36A-HNRNPH2, RPL36AL, RPL36AP11, RPL36AP14, RPL36AP17,
RPL36AP26, RPL36P11, RPL36P17, RPL37, RPL37A, RPL37A-DT, RPL37AP6, RPL37P17, RPL37P6, RPL38, RPL39L, RPL3P7, RPL4, RPL41, RPL4P1, RPL4P4, RPL5P32, RPL5P33, RPL6, RPL6P1, RPL6P26, RPL7A, RPL7AP10, RPL7AP14, RPL7AP44,
RPL7AP5, RPL7AP61, RPL7AP75, RPL7AP77, RPL7AP78, RPL7AP83, RPL7L1, RPL7L1P16, RPL7P16, RPL7P19, RPL7P30, RPL7P50, RPL7P6, RPL8, RPL9, RPL9P10, RPL9P7, RPLP0, RPLP0P10, RPLP0P12, RPLP0P2, RPLP1, RPLP1P13, RPLP2P4, RPN1,
RPN2, RPP14, RPP21, RPP30, RPP38-DT, RPRD1A, RPRD2, RPS10, RPS10-NUDT3, RPS10P14, RPS10P31, RPS11, RPS12, RPS12P18, RPS12P25, RPS12P31, RPS13, RPS13P8, RPS14, RPS15, RPS15A, RPS15AP1, RPS15AP23, RPS15AP29, RPS15AP36,
RPS15P2, RPS15P4, RPS16, RPS16P2, RPS17, RPS17P6, RPS18, RPS18P7, RPS19, RPS19BP1, RPS19P7, RPS2, RPS20, RPS20P28, RPS20P29, RPS21, RPS21-DT, RPS21P7, RPS23, RPS24, RPS25, RPS26, RPS26P21, RPS27, RPS27A,
RPS27AP12, RPS27AP14, RPS27AP4, RPS27L, RPS28, RPS28P8, RPS29, RPS29P6, RPS2P34, RPS3, RPS3A, RPS3AP18, RPS3AP19, RPS3AP26, RPS3AP29, RPS3AP34, RPS3AP43, RPS4X, RPS4XP21, RPS4XP6, RPS5, RPS5P5, RPS6, RPS6KA1, RPS6KA2,
RPS6KA2-IT1, RPS6KA4, RPS6KB1, RPS6KB2, RPS6KL1, RPS6P25, RPS6P8, RPS7, RPS7P3, RPS7P4, RPS7P5, RPS8, RPS9P4, RPSAP31, RPSAP4, RPSAP40, RPTOR, RPUSD1, RPUSD2, RPUSD4, RRAGA, RRAGB, RRAGC, RRAGC-DT, RRAS2,
RRBP1, RREB1, RRM1, RRM2, RRM2B, RRP1, RRP12, RRP15, RRP1B, RRP36, RRP8, RRP9, RRS1, RRS1-DT, RSAD1, RSBN1, RSF1, RSKR, RSL1D1, RSL24D1, RSPH14, RSPH3, RSPH6A, RSRC1, RSRP1,
RSU1, RTBDN, RTCB, RTEL1, RTEL1-TNFRSF6B, RTF1, RTF2, RTKN, RTKN2, RTL10, RTN1, RTN4, RTN4R, RTN4RL2, RTP5, RTRAF, RTTN, RUBCN, RUBCNL, RUFY1, RUFY2, RUFY3, RUFY4, RUMY1, RUNDC1,
RUNDC3A, RUNX1T1, RUNX2, RUNX3, RUSC1, RUSF1, RUSF1-DT, RUVBL1, RUVBL1-AS1, RUVBL2, RWDD1, RWDD2A, RWDD3, RWDD3-DT, RWDD4, RXRA, RXRB, RYR1, RYR3, S100A1, S100A10, S100A11, S100A13, S100A14, S100A15A,
S100A16, S100A2, S100A3, S100A4, S100A5, S100A8, S100PBP, S100Z, S1PR2, S1PR3, SAA1, SAA2, SAA2-SAA4, SAAL1, SAC3D1, SACK1A, SACK1D, SACK1E, SACK1F, SACK1G, SACK1H, SACM1L, SACS, SACS-AS1, SAE1

Factor: TCF4 (transcription factor 4)
